# PD209209

Organism: Homo sapiens
Source: Probes & Drugs

Targets (7):
- PRKCA (protein kinase C alpha): activator; biochemical pActivity 8.33
- PRKCB (protein kinase C beta): activator; biochemical pActivity 7.92
- PRKCD (protein kinase C delta): activator; biochemical pActivity 9.34
- PRKCE (protein kinase C epsilon): activator; biochemical pActivity 8.7
- PRKCG (protein kinase C gamma): activator; biochemical pActivity 8.26
- PRKCH (protein kinase C eta): activator; biochemical pActivity 9.35
- PRKCQ (protein kinase C theta): activator; biochemical pActivity 9.27
